# Tall stature

Organism: Homo sapiens
Source: DisGeNET, all sources
Class: Finding

Score 0.3 or more (1):
NPR3

Score 0.1 to 0.3 (78):
ABAT, ACTA2, BBS1, CCND1, CBS, CYP11B1, CYP19A1, DNMT3A, ELN, EZH2, FBN1, GPC4, FGF3, FGFR3, FOXE3, GPC3, GLI3, GNAS, LHCGR, LOX, LRP4, SMAD3, MAT2A, MC2R, MC4R,
MGAT2, MYH11, MYLK, NFIX, NPR2, PAFAH1B1, PLOD1, PMS2, POR, PRKG1, PTCH1, PTEN, SLC6A8, SMS, SRY, STAR, TCF4, TGFB2, TGFB3, TGFBR1, TGFBR2, YWHAE, MFAP5, EED, SYNGAP1,
HERC1, BRSK2, AIP, PIGL, ABCC9, APC2, AGPAT2, TXNRD2, TRIM32, SUZ12, NNT, BSCL2, SETD2, SOST, SUFU, AGGF1, ASXL2, MRAP, CHD8, NSD1, UPF3B, PYROXD1, POF1B, GPR101, SHANK3,
DIS3L2, ZDHHC24, KIF7

UMLS: C0241240
